Organism: Homo sapiens
Source: Harmonizome dataset GeneSigDB Published Gene Signatures
Set type: PubMedID
Association: gene-PubMedID associations by PubMedID of publication reporting gene signature
Measurement: association by data aggregation

Genes (141):
- ABCA12 (ATP binding cassette subfamily A member 12)
- ACKR3 (atypical chemokine receptor 3)
- ACTA2 (actin alpha 2, smooth muscle)
- AEN (apoptosis enhancing nuclease)
- AK4 (adenylate kinase 4)
- AK7 (adenylate kinase 7)
- AKR1C1 (aldo-keto reductase family 1 member C1)
- ALDH5A1 (aldehyde dehydrogenase 5 family member A1)
- ALDH6A1 (aldehyde dehydrogenase 6 family member A1)
- ALOX5 (arachidonate 5-lipoxygenase)
- AMDHD1 (amidohydrolase domain containing 1)
- ANXA13 (annexin A13)
- ANXA4 (annexin A4)
- ASCC3 (activating signal cointegrator 1 complex subunit 3)
- ATOH8 (atonal bHLH transcription factor 8)
- BAX (BCL2 associated X, apoptosis regulator)
- BBC3 (BCL2 binding component 3)
- BCAS4 (breast carcinoma amplified sequence 4)
- BIRC7 (baculoviral IAP repeat containing 7)
- BTG2 (BTG anti-proliferation factor 2)
- C11orf96 (chromosome 11 open reading frame 96)
- C4BPA (complement component 4 binding protein alpha)
- CCNG1 (cyclin G1)
- CCNG2 (cyclin G2)
- CD70 (CD70 molecule)
- CDKN1A (cyclin dependent kinase inhibitor 1A)
- CILK1 (ciliogenesis associated kinase 1)
- CMBL (carboxymethylenebutenolidase homolog)
- COBL (cordon-bleu WH2 repeat protein)
- COL4A4 (collagen type IV alpha 4 chain)
- CPB2 (carboxypeptidase B2)
- CROT (carnitine O-octanoyltransferase)
- CRYAB (crystallin alpha B)
- CRYM (crystallin mu)
- CYFIP2 (cytoplasmic FMR1 interacting protein 2)
- CYP4F2 (cytochrome P450 family 4 subfamily F member 2)
- CYS1 (cystin 1)
- DCP1B (decapping mRNA 1B)
- DDB2 (damage specific DNA binding protein 2)
- DGKA (diacylglycerol kinase alpha)
- DOCK8 (dedicator of cytokinesis 8)
- DRAM1 (DNA damage regulated autophagy modulator 1)
- DUSP2 (dual specificity phosphatase 2)
- EBI3 (Epstein-Barr virus induced 3)
- EDN1 (endothelin 1)
- ESAM (endothelial cell adhesion molecule)
- ETNPPL (ethanolamine-phosphate phospho-lyase)
- FAM3B (FAM3 metabolism regulating signaling molecule B)
- FAS (Fas cell surface death receptor)
- FDXR (ferredoxin reductase)
- GADD45A (growth arrest and DNA damage inducible alpha)
- GAL3ST4 (galactose-3-O-sulfotransferase 4)
- GBP3 (guanylate binding protein 3)
- GCA (grancalcin)
- GDF15 (growth differentiation factor 15)
- GREM1 (gremlin 1, DAN family BMP antagonist)
- GSN (gelsolin)
- GSTA1 (glutathione S-transferase alpha 1)
- HHAT (hedgehog acyltransferase)
- HSPA4L (heat shock protein family A (Hsp70) member 4 like)
- IGFBP7 (insulin like growth factor binding protein 7)
- INHBB (inhibin subunit beta B)
- INPP5D (inositol polyphosphate-5-phosphatase D)
- INSIG1 (insulin induced gene 1)
- IP6K3 (inositol hexakisphosphate kinase 3)
- JDP2 (Jun dimerization protein 2)
- KDSR (3-ketodihydrosphingosine reductase)
- LCA5 (lebercilin LCA5)
- LIMK1 (LIM domain kinase 1)
- LOXL2 (lysyl oxidase like 2)
- LRATD2 (LRAT domain containing 2)
- LRRC58 (leucine rich repeat containing 58)
- MEOX1 (mesenchyme homeobox 1)
- MIB1 (MIB E3 ubiquitin protein ligase 1)
- MIMS2 (mitochondrial inner membrane structural 2)
- MT2A (metallothionein 2A)
- MYO6 (myosin VI)
- NEGR1 (neuronal growth regulator 1)
- NEURL1B (neuralized E3 ubiquitin protein ligase 1B)
- NIBAN1 (niban apoptosis regulator 1)
- NUCKS1 (nuclear casein kinase and cyclin dependent kinase substrate 1)
- NUPR1 (nuclear protein 1, transcriptional regulator)
- ORAI3 (ORAI calcium release-activated calcium modulator 3)
- PAG1 (phosphoprotein membrane anchor with glycosphingolipid microdomains 1)
- PCMTD1 (protein-L-isoaspartate (D-aspartate) O-methyltransferase domain containing 1)
- PHLDA3 (pleckstrin homology like domain family A member 3)
- PIDD1 (p53-induced death domain protein 1)
- PIK3IP1 (phosphoinositide-3-kinase interacting protein 1)
- PLCL1 (phospholipase C like 1 (inactive))
- PLCXD3 (phosphatidylinositol specific phospholipase C X domain containing 3)
- PRKAR1A (protein kinase cAMP-dependent type I regulatory subunit alpha)
- PROM1 (prominin 1)
- PSTPIP2 (proline-serine-threonine phosphatase interacting protein 2)
- PTBP2 (polypyrimidine tract binding protein 2)
- PTP4A1 (protein tyrosine phosphatase 4A1)
- PTPRN2 (protein tyrosine phosphatase receptor type N2)
- RASD1 (ras related dexamethasone induced 1)
- RDX (radixin)
- REEP2 (receptor accessory protein 2)
- RETREG1 (reticulophagy regulator 1)
- RGMA (repulsive guidance molecule BMP co-receptor a)
- RPS26 (ribosomal protein S26)
- RPS27L (ribosomal protein S27 like)
- RPS6KA3 (ribosomal protein S6 kinase A3)
- RRM2B (ribonucleotide reductase regulatory TP53 inducible subunit M2B)
- RSPH1 (radial spoke head component 1)
- RYR3 (ryanodine receptor 3)
- SCN4B (sodium voltage-gated channel beta subunit 4)
- SDC1 (syndecan 1)
- SERPINA7 (serpin family A member 7)
- SESN1 (sestrin 1)
- SESN2 (sestrin 2)
- SLC1A2 (solute carrier family 1 member 2)
- SLC39A11 (solute carrier family 39 member 11)
- SLCO4C1 (solute carrier organic anion transporter family member 4C1)
- SORD (sorbitol dehydrogenase)
- SPATA18 (spermatogenesis associated 18)
- STOM (stomatin)
- SULF2 (sulfatase 2)
- TAFA5 (TAFA chemokine like family member 5)
- TAPT1 (transmembrane anterior posterior transformation 1)
- TFCP2L1 (transcription factor CP2 like 1)
- TFDP1 (transcription factor Dp-1)
- TGFA (transforming growth factor alpha)
- TIGAR (TP53 induced glycolysis regulatory phosphatase)
- TM7SF3 (transmembrane 7 superfamily member 3)
- TMSB4X (thymosin beta 4 X-linked)
- TNFRSF10B (TNF receptor superfamily member 10b)
- TNFRSF11B (TNF receptor superfamily member 11b)
- TNFRSF14 (TNF receptor superfamily member 14)
- TP53 (tumor protein p53)
- TP53INP1 (tumor protein p53 inducible nuclear protein 1)
- TPM1 (tropomyosin 1)
- TRIM22 (tripartite motif containing 22)
- TRIM48 (tripartite motif containing 48)
- TUBB2B (tubulin beta 2B class IIb)
- UBXN4 (UBX domain protein 4)
- VPS13C (vacuolar protein sorting 13 homolog C)
- XDH (xanthine dehydrogenase)
- ZBTB41 (zinc finger and BTB domain containing 41)
- ZMAT3 (zinc finger matrin-type 3)

Gene set: 19190338-SuppTable1
Study: PMID:19190338
Link: http://genesigdb.org/genesigdb/signaturedetail.jsp?signatureId=19190338-SuppTable1
